Organism: Homo sapiens
Source: Enrichr library HuBMAP ASCTplusB augmented 2022
Set type: marker genes of a cell type
Resource: https://hubmapconsortium.github.io/ccf-asct-reporter/

Genes (103):
ACOX1, ALS2, APPL1, ARB2A, ARFGEF2, ARHGAP10, ARMC8, ATAD1, ATE1, ATG2B, BBS2, BICRAL, BTRC, CACUL1, CAPN7, CCDC186, CCSER2, CDC73, CDS2, CLASP2, CLCN3, CLOCK, COG3, COG5, COX11,
CPNE3, CUL4A, DBT, DCTN4, DCUN1D4, DDHD2, DDI2, DICER1, DNAAF9, EPS15, FAM13B, FASN, FBXL17, FBXL4, FBXO3, FBXO38, FBXO9, FOXJ3, GATAD2A, GPAM, HEATR5B, HMG20A, IBTK, INTS2, JMY,
KIAA0232, KIF1B, LEP, LNPEP, MORC3, MRPS30, MTR, NBAS, NCOA2, NDRG3, NEK1, NUBPL, PCM1, PCNX1, PHKB, PPP2R5C, PREPL, PTPN4, RAB30, RANBP2, RBL2, REV1, RNF19A, SAMD8, SCRN3,
SECISBP2L, SLC30A9, SOS2, SPG11, STAM2, STAU2, TENT2, TMCC1, TOGARAM1, TRAK2, TRAPPC11, TRIP11, TRPC1, TSC1, TSTD2, UBE4A, UBR2, UFL1, USP25, USP46, VEZT, VPS36, VPS45, VWA8, ZDHHC17,
ZFYVE16, ZNF24, ZYG11B

Set: Fat cell - Heart
